ZDHHC1 (Homo sapiens): relations recorded in MSigDB transcription factor motif sets

ZDHHC1 has its expression controlled by GATA1; HAND1; NF1; SP1.